TSC22D1 (TSC22 domain family member 1)
Homo sapiens, ChEA3 tissue library, breast

Content: genes co-expressed with the factor in samples of this tissue

Co-expressed genes (300):
ACRBP TMEM140 P2RY12 NFE2 RGS18 MPP1 PIP4P2 NT5C3A GNG11 LY6G6F CLEC1B SH3BGRL2 ALOX12 CAVIN2 RGS10 PF4 RP11-1180F24.1 PTCRA TM6SF1 GATA1 PTP4A2P2 SMOX CMTM5 MAP3K7CL TNFSF4
TUBB1 DAPP1 PPBPP2 ENKUR CXCR2P1 GUCY1B1 TREML1 MPIG6B SELP GRAP2 EFHC2 SNAP23 RUFY1 F13A1 AL078584.1 AC007906.1 GP1BA LIMS1 SLFN14 AC093616.4 KIF28P P2RX1 LGALSL RP11-578F21.9 TRIM40
PTGS1 GFI1B NAT8B MEIS1 RRM2P3 SNCA RP3-370M22.8 AC006116.27 TAL1 CFAP161 HEMGN GLYATL1P1 ARL15 LY6G6D SLC9A9 SPX FRMD3 OR2B6 ANKDD1B LEPROT PPBP PIP4K2A XK BEND2 FAM81B
ARHGAP18 CCDC175 RAB37 BIN2 NRGN RGS6 ITGB3 HBQ1 ASS1P1 SUCNR1 MLH3 LYPLAL1 DAB2 ANKRD55 ACCSL NCOA4 MYCT1 MORC1 DDX11L9 XXBAC-BPG32J3.20 RP11-142C4.5 GGTA1P MARCHF2 TLK1 SMIM5
DDX11L10 LSMEM1 OR2B2 ZNF438 H2AC6 MMRN1 GNG8 ATL1 GP9 ARMC3 NPPA TRPC2 GLYATL1P2 GP6 DAMA-236L13.19 XPNPEP1 SCFD2 ZMYND12 MAX NT5M OST4 PXT1 KIF2A TBXAS1 ZNF271P
CABP5 CCT6A2P PAIP2 GMPR EGF MTRNR2L7 CARD16 SCGB1C1 MPL DNM3 CMTM2 SPANXN4 PF4V1 TBPL1 MFSD1 VN1R110P PPP1R2P1 ICAM2 BANK1 RP11-798K23.5 CNST PDE6H PGRMC1 NCBP2L CGRRF1
PKHD1L1 WHAMMP2 DDX11L2 NEXN RAB33A SKAP2 ELOVL7 BMP6 SAXO6 GNAZ SCGB1C2 MCEMP1 ARL6IP5 RP11-550F7.1 MFAP3L GSTA6P SUSD1 AQP10 B2M E2F6P4 CTD-3214H19.16 MAPRE2 ILK TRBV28 RSU1
BEX3 SNRPN FKBP1B TRIM58 HACD4 STON2 PLEKHA8P1 MED12L PSTPIP2 TMEM50A PCGF5 ARHGAP6 BBOF1 RP11-142C4.4 FTH1P11 TMEM185A H3C10 AGBL5 SMIM3 TLR5 EIF1B CTD-3092A11.1 PRIMPOL CRYL1 LOC100421166
RP11-578C11.2 TSPAN2 ERLN ESAM NIPSNAP3B H1-6 TRBV7-5 TRBV5-4 PCNP TP53TG3D RIOK3 MFSD2B PRUNE1 HGD RP5-1055C14.6 IL7 HEXIM2 CRBN PGBD4P1 PADI4 GP5 LIMS3 DCLRE1A CPNE5 RAB4A
TTC33 CETP CATSPER1 NT5C3AP1 RPL23AP49 RHOBTB1 CCT6A3P THEM5 FO538757.2 SWI5 VSIG2 MCTP1 JAM3 DMTN ABCC4 PDZK1IP1 LAMP5 GPSM3 MMD SNN YPEL5 TSPAN33 PRR29 RPL37AP1 FTH1P20
MTFR1L FERMT3 ZNF185 MYZAP TZMP1 RSPH14 PIP5K1B DYNLT5 CLEC12A RP11-632K20.2 RAP1B TRIM10 SMPD4P1 MFNG RNF212B CTD-3092A11.3 AKAP19 LPAR5 H2BC16P CCL5 SH2D1B C11orf21 GPR55 RARRES2P4 PTGES3L-AARSD1
CKLF-CMTM1 FAM30B FAXDC2 PDE5A GAS2 P2RY1 CETN4P STMP1 PLEK GABARAPL2 LY6G6E AKIRIN2 CDH20 CDC14B CAMTA1 EFCAB13 ZGLP1 ARLN RD3L LIPC PVALB OR2W3 NPL PROS1 INKA1
